Set: HGS
Species: Homo sapiens
Database: Harmonizome dataset Pathway Commons Protein-Protein Interactions
Description: hepatocyte growth factor-regulated tyrosine kinase substrate. The protein encoded by this gene regulates endosomal sorting and plays a critical role in the recycling and degradation of membrane receptors. The encoded protein sorts monoubiquitinated membrane proteins into the multivesicular body, targeting these proteins for lysosome-dependent degradation. [provided by RefSeq, Dec 2010] (NCBI Entrez Gene Database, 9146)
Link: http://www.ncbi.nlm.nih.gov/gene/9146
Set type: interacting protein
Association: protein-protein associations from low-throughput or high-throughput protein-protein interaction data
Measurement: association by data aggregation

Genes (1014):
ABCA1, ABI1, ABLIM1, ABR, ACAP2, ACLY, ACOT11, ACSF2, ACTN4, ADAM10, ADRM1, AGAP3, AGER, AGK, AHCYL1, AHNAK, AIDA, AKT1S1, AMPD2, ANAPC7, ANKFY1, ANKRD11, ANXA1, ANXA11, ANXA2,
ANXA3, ANXA4, ANXA5, ANXA6, ANXA7, ANXA9, AP1G1, AP1M2, AP1S1, AP2A1, AP2A2, AP2B1, AP2M1, AP3B1, AP3D1, AP3M1, AP3S1, APC, APLP2, APP, APPL2, ARAF, ARAP1, ARAP3, ARCN1,
ARF1, ARF4, ARF6, ARFGEF1, ARFGEF2, ARFRP1, ARHGAP1, ARHGAP12, ARHGAP17, ARHGAP18, ARHGAP20, ARHGAP35, ARHGAP8, ARHGEF1, ARHGEF10L, ARHGEF2, ARHGEF26, ARL1, ARL15, ARL2, ARL5A, ARL6IP1, ARL8A, ARL8B, ARMC8,
ARR3, ARRB1, ARRB2, ARRDC3, ARRDC4, ASAH1, ASAP1, ASAP2, ASPSCR1, ATG3, ATG5, ATG7, ATM, ATP1A1, ATP2A2, ATP6V0C, ATP6V0D1, ATP6V1A, ATP6V1B2, ATP6V1C1, ATP6V1C2, ATP6V1D, ATP6V1E1, ATP6V1G1, ATP6V1H,
ATR, ATXN1L, BAD, BAIAP2, BAZ1A, BAZ1B, BCAP29, BCAP31, BCCIP, BCR, BEGAIN, BET1, BIN1, BLOC1S1, BLOC1S2, BLOC1S4, BLOC1S5, BLOC1S6, BLTP3B, BNIP1, BRAF, BSG, BST2, CAB39, CACYBP,
CADPS2, CALM1, CALR, CAMKK1, CANX, CASK, CBL, CBLB, CBS, CCDC33, CCDC50, CCDC6, CCND1, CD2AP, CD4, CDC23, CDC25C, CDC42, CDC42BPB, CDC42BPG, CDC42EP1, CDC42SE2, CDC5L, CDH1, CDIPT,
CDK1, CDK11A, CDK16, CDK17, CDK18, CDK4, CDK5, CENPV, CEP170, CEP170B, CEP55, CFL1, CHD3, CHD4, CHEK1, CHMP1A, CHMP1B, CHMP2A, CHMP5, CHMP6, CHP1, CIB1, CISD2, CIT, CKAP5,
CLASP1, CLASP2, CLCN7, CLN5, CLPB, CLTA, CLTC, CNN2, CNPY3, COG3, COG4, COG5, COMMD3, COPB1, COPB2, COPE, COPG1, COPZ1, CPLX1, CPNE1, CPNE3, CRMP1, CRTC2, CRTC3, CSK,
CSNK1A1, CSNK1D, CSNK2A2, CSRP1, CTNNB1, CTNND1, CTSA, CTTN, CUX1, CXCL12, CXCR4, CYFIP2, CYLD, DAZAP2, DCTN2, DCTN3, DDX6, DECR1, DENND1A, DENND4A, DENND4C, DGCR6, DGKK, DGKQ, DIAPH1,
DIDO1, DLG4, DMTN, DNM1, DNM1L, DNM2, DNM3, DNMBP, DOCK1, DOCK11, DOCK4, DOCK5, DOCK6, DOP1B, DST, DTNBP1, DTX3L, DUSP3, DYNC1H1, DYNC1I2, DYNC1LI1, DYNC1LI2, DYNLL1, DYNLRB1, ECSIT,
EDC3, EGF, EGFR, EHD1, EHD4, EHMT2, EIF2B1, EIF2B2, EIF2B3, EIF2B4, EIF2B5, EIF2D, EIF4E2, ELMO2, ELMO3, EPB41L2, EPB41L3, EPB41L5, EPHA2, EPHB2, EPS15, EPS15L1, EPS8, EPS8L2, EPS8L3,
ERBB3, ERBIN, ERGIC1, ERGIC2, ERGIC3, ERLIN1, ERLIN2, ERRFI1, ESRRG, EXO1, EXOC1, EXOC2, EXOC3, EXOC4, EXOC5, EXOC6, EXOC7, EXOC8, EXPH5, FAU, FERMT1, FGD3, FGD4, FGD6, FGFR2,
FIG4, FLII, FLNB, FLOT1, FNBP1L, FOXO3, FRMPD3, FRS2, GAA, GAB1, GAB2, GADD45GIP1, GALC, GAPVD1, GAREM1, GAREM2, GARRE1, GBA1, GBF1, GDI2, GFAP, GFI1B, GGA1, GGA2, GGA3,
GIGYF1, GIGYF2, GIT1, GJA1, GKAP1, GLYR1, GM2A, GNA11, GNAI1, GNAI2, GNAI3, GNAQ, GNAS, GNB1, GOLGA7, GOLIM4, GOLPH3, GOLPH3L, GOLT1B, GOPC, GOSR1, GOSR2, GPRC5A, GRB2, GRIP1,
GRIPAP1, GRTP1, GSK3B, GTPBP1, HACD3, HAP1, HAUS1, HAUS3, HAX1, HCFC1, HDAC4, HDAC5, HDAC7, HGF, HIP1, HIP1R, HLA-B, HLA-C, HNRNPDL, HOOK1, HOOK2, HSPA1B, HSPA8, HTT, HUNK,
IGF2BP1, IL2RA, IL2RB, IL4R, ILK, ILKAP, INPPL1, INSR, IPCEF1, IQGAP1, IQGAP2, IQGAP3, IRF9, IRS1, IRS2, IRS4, IST1, ITCH, ITPK1, JAG1, JAK1, JUP, KHDRBS1, KIAA0930, KIAA1671,
KIF11, KIF1A, KIF1B, KIF1C, KIF20B, KIF2A, KIF4A, KIF5B, KIFC1, KIRREL1, KLC1, KLC2, KLC4, KNTC1, KRT18, KRT19, KSR1, LAMP1, LAMP2, LAMTOR3, LANCL1, LARP1, LDOC1, LEMD3, LGMN,
LGR5, LIMA1, LIN7C, LMO7, LRBA, LRCH4, LRIG1, LRP10, LSG1, LURAP1, LUZP1, LYN, LYST, MAD2L1, MAP1S, MAP2K1, MAP2K2, MAP2K3, MAP2K4, MAP3K10, MAP3K2, MAP3K7, MAP4K3, MAP4K5, MAPK1,
MAPK13, MAPK14, MAPK3, MAPK7, MAPK8, MAPK8IP3, MAPKAPK2, MAPKAPK3, MAPRE1, MARK1, MARK2, MARK3, MARK4, MAST2, MAT2A, MCM2, MED7, MEST, MET, MIF4GD, MKNK1, MOB1B, MON2, MOSPD2, MTHFD1L,
MTMR12, MTOR, MTREX, MVB12A, MVP, MYCBP, MYH9, MYO5A, MYO6, MYO7B, MYOF, NAAA, NADK, NAGLU, NAPA, NAPG, NAV1, NCAPG, NCKAP1, NCKIPSD, NCSTN, NEDD1, NEDD4, NEDD4L, NEDD8,
NEK6, NEK9, NELFA, NELFB, NEU1, NF1, NF2, NIBAN2, NISCH, NKIRAS2, NMI, NPAS2, NRAS, NRBP1, NRF1, NSF, NSMCE3, NUDC, NUP50, OCLN, ODR4, OSBP, OSBPL10, OSBPL11, OSBPL3,
OSBPL5, OSBPL8, OXSR1, PACSIN2, PAK1, PAK4, PARP8, PCTP, PCYOX1, PDCD4, PDCD6, PDCD6IP, PDS5A, PDS5B, PDZD8, PELP1, PFKFB2, PFKM, PGAM5, PHB1, PHB2, PHLDA2, PHLDA3, PHLDB2, PI4KB,
PICK1, PIK3AP1, PIK3C2A, PIK3C2B, PIK3CA, PIK3CB, PIK3R1, PIK3R2, PIK3R3, PIK3R4, PIN1, PITPNA, PITPNB, PITPNM1, PITX1, PKN2, PKP2, PLA2G4A, PLA2G4B, PLCG1, PLD3, PLEC, PLEK2, PLEKHA1, PLEKHA2,
PLEKHA5, PLEKHA7, PLEKHF2, PLEKHG3, PLEKHH1, PLIN3, PLS1, PMF1, PPFIA1, PPFIBP1, PPM1A, PPM1B, PPM1H, PPP1CA, PPP1CB, PPP1CC, PPP1R16A, PPP1R7, PPP1R9B, PPP2CA, PPP2R1B, PPP2R2A, PPP2R5D, PPP4R3A, PPP5C,
PPT1, PRAF2, PRKAA1, PRKAB1, PRKAG1, PRKAR2A, PRKCD, PRKDC, PSAP, PSEN1, PSTPIP2, PTCD3, PTK2, PTK2B, PTP4A1, PTPN1, PTPN11, PTPN12, PTPN13, PTPN14, PTPN18, PTPN23, PTPN6, PTPN9, PTPRJ,
PUM1, R3HDM1, R3HDM2, RAB10, RAB11A, RAB11B, RAB11FIP1, RAB11FIP2, RAB13, RAB14, RAB17, RAB18, RAB19, RAB1A, RAB1B, RAB20, RAB21, RAB23, RAB25, RAB2A, RAB33B, RAB35, RAB3GAP1, RAB3GAP2, RAB43,
RAB4A, RAB5A, RAB5B, RAB5C, RAB6A, RAB7A, RAB8A, RAB9A, RABAC1, RABEP1, RABL2A, RABL3, RABL6, RAC1, RACGAP1, RACK1, RADIL, RAF1, RALA, RALB, RALGPS2, RAN, RANBP1, RANBP17, RANGAP1,
RANGRF, RAP1A, RAP1GDS1, RAP2B, RAPGEF4, RAPGEF6, RASAL2, RASL11A, RB1, RBBP6, RBX1, REEP4, REPIN1, REPS1, RHEB, RHOA, RHOBTB3, RHOF, RHOG, RHOT1, RHOT2, RIC8A, RICTOR, RIF1, RIMS1,
RIN1, RINT1, RMND1, RNF11, ROCK1, RPS3A, RPS6KA1, RPS6KA3, RPS6KA4, RPS6KA5, RRAS, RRAS2, RSF1, RSU1, RTKN, RTN3, RUFY1, SACK1B, SACM1L, SAMD4A, SAMD4B, SAR1A, SCAMP1, SCAMP2, SCAMP3,
SCAMP4, SCARB2, SCFD1, SCFD2, SCNN1A, SCP2, SCRN1, SCYL1, SDF4, SEC22B, SEC23A, SEC31A, SEC61A1, SEC61B, SEC61G, SEL1L, SELENBP1, SEPTIN10, SEPTIN11, SEPTIN14, SEPTIN2, SEPTIN7, SEPTIN8, SEPTIN9, SF3A3,
SF3B3, SFT2D2, SFT2D3, SGK3, SH2D3A, SH2D5, SH3BP1, SH3GL2, SH3GLB1, SH3GLB2, SH3KBP1, SH3PXD2A, SH3PXD2B, SH3RF1, SH3RF3, SHB, SHC1, SHD, SHKBP1, SHROOM3, SIGMAR1, SIPA1L3, SIRPA, SKP1, SLAIN2,
SLC25A13, SLC25A33, SLC25A5, SLC25A6, SLC30A9, SLK, SMAD1, SMAD2, SMAD3, SMAD4, SMAD5, SMC1A, SMC2, SMC3, SMC4, SNAP23, SNAP25, SNAP29, SNAPIN, SNF8, SNPH, SNTB2, SNX1, SNX12, SNX13,
SNX14, SNX15, SNX17, SNX18, SNX2, SNX27, SNX3, SNX4, SNX5, SNX6, SNX7, SNX8, SNX9, SORBS1, SORBS2, SOS1, SOS2, SPC25, SPECC1L, SPINDOC, SPRY2, SPTBN1, SRC, SRGAP2, STAG1,
STAM, STAM2, STAMBP, STAMBPL1, STARD10, STARD5, STARD7, STAT1, STAT3, STAT5A, STAT5B, STAT6, STEAP3, STK3, STK38, STK39, STOML2, STX12, STX16, STX17, STX18, STX3, STX4, STX5, STX7,
STXBP1, STXBP2, STXBP3, SUN2, SWAP70, SYK, SYNE2, SYNJ1, SYNJ2BP, TAB1, TADA2A, TAGLN2, TANC2, TAOK1, TAOK3, TAP1, TAP2, TBC1D1, TBC1D10B, TBC1D15, TBC1D17, TBC1D22A, TBC1D22B, TBC1D4, TBC1D5,
TBC1D9B, TEC, TELO2, TFRC, TGFBRAP1, TIMMDC1, TJP1, TJP2, TLE5, TLN1, TLN2, TLR4, TM9SF1, TMCC2, TMED1, TMED10, TNFAIP8, TNK1, TOM1, TOM1L1, TP53BP2, TPD52L1, TPX2, TRAK1, TRAP1,
TRAPPC3, TRAPPC4, TRAPPC5, TRIM24, TRIM28, TRIM3, TRIM32, TRRAP, TSC1, TSC2, TSG101, TTC19, TTC28, TTC4, TTI1, TTYH2, TUBB, TUBB2A, TUBGCP2, TXLNA, TXLNG, UBA1, UBA52, UBB, UBC,
UBE2I, UBE4B, UBQLN1, UBQLN4, UCHL3, UHRF1, ULK3, UNC93B1, URGCP, USE1, USH1C, USHBP1, USO1, USP54, USP8, USP9X, VAC14, VAMP2, VAMP3, VAMP7, VAMP8, VAPA, VAPB, VASP, VAV2,
VAV3, VEGFA, VIPAS39, VMP1, VPS11, VPS16, VPS18, VPS25, VPS26A, VPS28, VPS29, VPS33A, VPS33B, VPS35, VPS36, VPS37A, VPS37B, VPS37C, VPS37D, VPS39, VPS45, VPS4A, VPS4B, VPS51, VPS52,
VRK1, VTA1, VTI1A, WASF2, WASH2P, WASHC2A, WASHC4, WASHC5, WASL, WDFY1, WDFY3, WDR44, WDR6, WDR77, WIPF1, WIPF2, WIPF3, WLS, WNK1, XPO4, XPO7, XPOT, YIF1A, YKT6, YWHAB,
YWHAE, YWHAG, YWHAH, YWHAQ, YWHAZ, ZCCHC8, ZFP36L2, ZFPL1, ZFYVE1, ZFYVE9, ZNF302, ZW10, ZWILCH, ZWINT
